negative regulation of TORC1 signaling
Rattus norvegicus, Gene Ontology annotations

Any process that stops, prevents or reduces the frequency, rate or extent of TORC1 signaling.

Identifier: GO:1904262
Synonyms: down regulation of TORC1 signal transduction; down regulation of TORC1 signaling; down-regulation of TORC1 signal transduction; down-regulation of TORC1 signaling; downregulation of TORC1 signal transduction; downregulation of TORC1 signaling
Parent terms: is a negative regulation of TOR signaling; is a regulation of TORC1 signaling
Regulates: negatively regulates TORC1 signaling
Aspect: biological process
Evidence codes: IBA biological aspect of ancestor; IEA electronic annotation; ISO sequence orthology; ISS sequence or structural similarity

Genes annotated directly (12):
- Rnf167 (ring finger protein 167): involved in, ISS; IEA; ISO
- Kics2 (KICSTOR subunit 2): involved in, IBA; ISO
- Sting1 (stimulator of interferon response cGAMP interactor 1): involved in, ISS; IEA; ISO
- Alg13 (ALG13, UDP-N-acetylglucosaminyltransferase subunit): acts upstream of or within, ISO
- Prkaa1 (protein kinase AMP-activated catalytic subunit alpha 1): involved in, ISS; IBA; IEA; ISO
- Atxn3 (ataxin 3): involved in, ISS; IBA; ISO
- Castor1 (cytosolic arginine sensor for mTORC1 subunit 1): involved in, ISS; IBA; IEA; ISO
- Psenen (presenilin enhancer gamma secretase subunit): involved in, ISS; IEA; ISO
- Tsc2 (TSC complex subunit 2): involved in, ISS; IBA; ISO
- Prkaa2 (protein kinase AMP-activated catalytic subunit alpha 2): involved in, ISS; IBA; ISO
- Pten (phosphatase and tensin homolog): acts upstream of or within, ISO
- Rnf152 (ring finger protein 152): involved in, IEA; ISS; IBA; ISO

Genes annotated directly: involved in, IBA; IEA; ISO (5):
Castor2, Depdc5, Nprl2, Sesn2, Szt2

Genes annotated directly: involved in, IEA; ISO (10):
- Ywhag (tyrosine 3-monooxygenase/tryptophan 5-monooxygenase activation protein, gamma)
- Atm (ATM serine/threonine kinase)
- Nprl3 (NPR3-like, GATOR1 complex subunit)
- Tbk1 (TANK-binding kinase 1)
- Npc1 (NPC intracellular cholesterol transporter 1)
- Sesn3 (sestrin 3)
- Sar1b (secretion associated, Ras related GTPase 1B)
- Tulp3 (TUB like protein 3)
- Sar1a (secretion associated, Ras related GTPase 1A)
- Sesn1 (sestrin 1)

Genes annotated directly: involved in, ISO (16):
- Ube3a (ubiquitin protein ligase E3A)
- Spaar (small regulatory polypeptide of amino acid response)
- Ube2n (ubiquitin-conjugating enzyme E2N)
- Usp7 (ubiquitin specific peptidase 7)
- Ube2d1 (ubiquitin-conjugating enzyme E2D 1)
- Tbc1d7 (TBC1 domain family, member 7)
- Ube2w (ubiquitin-conjugating enzyme E2W)
- Ywhaz (tyrosine 3-monooxygenase/tryptophan 5-monooxygenase activation protein, zeta)
- Kptn (kaptin (actin binding protein))
- Stk11 (serine/threonine kinase 11)
- Otud7b (OTU deubiquitinase 7B)
- Akt1s1 (AKT1 substrate 1)
- Itfg2 (integrin alpha FG-GAP repeat containing 2)
- Peli1 (pellino E3 ubiquitin protein ligase 1)
- Deptor (DEP domain containing MTOR-interacting protein)
- Mapk3 (mitogen activated protein kinase 3)

Genes annotated directly: involved in, ISS; ISO (7):
Gabarap, Nlk, Prkaca, Prkacb, Sirt1, Tsc1, Vhl
